Aminolevulinic Acid
Homo sapiens, Harmonizome dataset CTD Gene-Chemical Interactions

Link: http://ctdbase.org/detail.go?type=chem&acc=D000622
Set type: chemical
Association: gene-chemical associations by manual literature curation
Measurement: association by literature curation

Genes (20):
ALAD CASP3 CASP8 CASP9 FADD FECH MAG MAPK1 MAPK3 MMP1 MMP2 MMP3 MPZ NDUFB8 NFE2L2 PARP1 PMP22 PRKAA1 RELA UROD
